Organism: Homo sapiens
Source: Enrichr library HuBMAP ASCT plus B augmented w RNAseq Coexpression
Set type: marker genes of a cell type
Resource: https://hubmapconsortium.github.io/ccf-asct-reporter/

Genes (101):
ADAM33, ADAMTS1, ADAMTS2, ADAMTS5, ADAMTSL1, ADGRL4, ANGPTL2, ANK2, BGN, BRINP1, C1QTNF5, CACNA1C, CACNA2D1, CADM3, CDH11, CNRIP1, CNTN3, CNTN4, COL14A1, COL1A2, COL3A1, COL4A1, COL4A2, CRYAB, CXCL12,
DAAM2, DCN, DDR2, DENND2A, DKK3, DOK5, EDIL3, EDNRA, EDNRB, ENPP2, FAM13C, FBXL7, FGF14, FIBIN, FRZB, GAP43, GRIA3, GUCY1A2, HEPH, IGFBP5, ISLR, KCNT2, LAMA2, LDB2, LMOD1,
LRCH2, LUM, MAGEL2, MAP6, MFAP4, MMP2, MRGPRF, MXRA5, NDN, NFASC, NTM, OPCML, PABPC5, PAMR1, PCDH18, PCSK1, PDE1A, PDGFRA, PDGFRB, PDZRN3, PLPPR4, PODN, POSTN, PRKG1, PRRX1,
PTN, PTPRD, RCAN2, RGS4, RUNX1T1, SEMA5A, SEMA6D, SERP2, SGCD, SGIP1, SLIT3, SPARC, SPARCL1, SST, SSTR1, STMN2, SULF1, SYNDIG1, TCEAL7, TEK, THBS2, THY1, TMEM35A, TMEM47, TRPC4,
VAT1L

Set: Inh L3-5 Sst Or5Ah1P (id:313)
